Organism: Danio rerio
Source: ZFIN single-gene phenotypes, by affected structure or process
Aspect: biological process

Genes whose perturbation gives this phenotype (1):
- trim33 (tripartite motif containing 33): (process quality) la781Tg + MO2-trim33 ZDB-PUB-100719-19

Phenotype: regulation of transcription elongation by RNA polymerase II
Any process that modulates the frequency, rate or extent of transcription elongation, the extension of an RNA molecule after transcription initiation and promoter clearance by the addition of ribonucleotides, catalyzed by RNA polymerase II.
Identifier: GO:0034243
Synonyms: regulation of RNA elongation from RNA polymerase II promoter; regulation of transcription elongation from RNA polymerase II promoter
Parent terms: is a regulation of DNA-templated transcription elongation
Regulates: regulates transcription elongation by RNA polymerase II
